# phosphatidylcholine acyl-chain remodeling

Organism: Danio rerio
Source: Gene Ontology annotations
Aspect: biological process
Evidence codes: IBA biological aspect of ancestor; ISS sequence or structural similarity

Remodeling the acyl chains of phosphatidylcholine, through sequential deacylation and re-acylation reactions, to generate phosphatidylcholine containing different types of fatty acid acyl chains.

Genes annotated directly (3):
- mboat2a (membrane bound O-acyltransferase domain containing 2a): involved in, IBA
- mboat2b (membrane bound O-acyltransferase domain containing 2b): involved in, IBA
- mboat7 (membrane bound O-acyltransferase domain containing 7): involved in, ISS

Identifier: GO:0036151
Synonyms: phosphatidylcholine acyl-chain remodelling
Parent terms: is a phosphatidylcholine metabolic process
